Organism: Homo sapiens
Source: Harmonizome dataset HPO Gene-Disease Associations
Set type: phenotype
Association: gene-phenotype associations by mapping disease genes to disease phenotypes
Measurement: association by data aggregation

Genes (17):
AR ATM BLM CATSPER1 CFTR CNBP DAZ1 HFE NANOS1 NR5A1 POC1A SCP2 STEAP3 SYCP3 TAF4B USP9Y ZMYND15

Set: abnormal spermatogenesis
Incomplete maturation or aberrant formation of the male gametes. (Human Phenotype Ontology, HP_0008669)
Link: http://compbio.charite.de/hpoweb/showterm?id=HP:0008669
